Organism: Homo sapiens
Source: GenCC gene-disease validity submissions

Genes (1):
- GRIN2B (glutamate ionotropic receptor NMDA type subunit 2B): strong (autosomal dominant, PanelApp Australia) PMID:28377535

Disease: GRIN2B-related complex neurodevelopmental disorder
Identifier: MONDO:0700350
